Factor: dl (dorsal)
Species: Drosophila melanogaster
Database: ChIP-Atlas target genes
Method: ChIP-seq peaks within 1 kb of the transcription start site, averaged over public experiments; at most 1,000 genes are listed

Genes ranked by mean peak score (1000):
CG12986, zen2, ORY, wb, halo, CG18132, ASPP, numb, CG12679, Phm, phtm, Pask, mRpL13, CG10602, SNCF, CG14111, Socs36E, CG17681, Sar1, Gnpnat, Dlg5, CG4970, Atx-1, wntD, E(spl)m4-BFM, ro,
T48, unc-5, kmr, tun, CG8249, Abl, Egfr, E(spl)malpha-BFM, Vha55, Snx3, Prosalpha2, Galphai, CG8929, RpL30, CG31523, lace, Crtc, N, Cyp310a1, TER94, mira, uif, CG13713, ltl, Svil,
CG18063, Atpalpha, pan, CG6966, alt, CG7655, CG42662, IFT46, Sema1b, E(spl)m7-HLH, tld, Tom, spri, Chmp1, CG46433, Ste12DOR, Dscam1, Pka-C3, Lac, CG11050, Tlk, Mpcp2, CG43246, Lk6, CG14762,
SdhAL, CG15876, sisA, Pomp, CG44838, S, Meltrin, Snp, CG13501, Sap-r, Tim17b2, BNIP3, sgll, CG2993, RpS28a, Mgat2, Axn, toc, Adk3, CG13427, AGO2, InR, cas, CG15480, Rbfox1,
CG42788, ast, Rala, cnc, Ocho, cindr, RpL7, Ripalpha, cno, CG3548, ATPsynF, CG1835, smash, Glut4EF, CG46467, GstS1, Itpr, term, CG2162, Ufd1, NaPi-III, Tis11, Fbxl7, Ptr, scrib,
CG18540, PhKgamma, dlp, RecQ5, bnl, mIF2, CG30015, dco, Hml, beat-IIIc, Nrt, RpL23A, dunk, alph, CG31041, dpn, Lrch, CLIP-190, CG45263, RpL22, REPTOR, l(1)sc, tinc, Alg1, CG3847,
prage, B4, pkaap, crp, Ama, kuz, fkh, CG12054, ATPsynC, plum, Adar, Mapmodulin, CG33465, bard, CG3434, robo2, MED19, CG7430, CG8773, fax, BobA, Unc-115a, tud, pyd, cib,
Rtnl1, CG31279, PRAS40, pbl, lobo, trx, Prosap, twi, sktl, Rubicon, Tpst, CG46311, Klp98A, siz, wgn, nemy, smg, CG5087, Abd-B, THADA, Hers, CG43131, olf413, Top2, CG10026,
CG16813, pico, Rab26, Pc, BTBD9, Atg8a, CenG1A, trbd, sli, dmt, homer, Liprin-alpha, Men-b, CG6051, Spt20, CG43711, CG2924, pre-lola-G, CG43394, CG42763, ktub, Cdk4, bin3, Nup205, RpL11,
yin, CG2930, ckn, aqz, lectin-22C, Su(dx), CheB93b, Tfb5, CG31917, CG9171, Diap1, CG42680, sick, Shrm, MCU, shot, VepD, Pits, jumu, raw, blot, Sxl, glec, CG6073, CG34130,
p23, ec, CG11018, lov, Frl, CG13484, Rho1, CG8414, jing, Notum, CG13428, PolI, Psc, Nup50, Asap, dachs, D, Hr39, CycE, CG17721, Arfip, pxb, CG12581, bnk, Uba1, drongo,
Spn28Db, Rop, Ras64B, CG4293, Appl, Ziz, RabGGTa, alphaTub84B, Tailor, hid, PAN3, CG32486, RpL23, CG13531, bib, alpha-Man-IIb, CG34007, grn, grh, CG43321, wake, bel, Pgk, CG10939, ich,
modSP, btsz, per, CG13949, Neu2, ed, Serinc, Taf4, CG7271, Mdr49, nxf4, mud, Lnk, CG43163, nclb, CG30016, Obp28a, CG31626, for, Nasp, salm, RpL3, CG6693, Sema2a, Tsp42Ee,
Tsp42Ed, SoxN, simj, nuf, hppy, mub, Mbs, CG7692, CG3626, cyst, Gli, frtz, CG34253, trn, SmD3, Oda, UQCR-Q, CG32982, CG3036, mRpL53, CG33155, AGO1, CG4174, CG13380, Sin3A,
Amph, Cad87A, CG31211, CG31809, pnt, CG5674, zip, uzip, bowl, Cpr, bun, drl, TAF1B, Invadolysin, Spec2, RpL13A, Dph4, NUCB1, chn, lola, bmm, Dfd, CG43693, ptc, snRNP-U1-C,
gukh, Unc-76, CG16903, rdx, Delta, DPCoAC, CG5180, Dr, Doc1, Ogdh, hkb, yrt, cnn, Pez, kay, NetA, sdk, sca, kek4, CG5969, CG32428, phyl, shn, psq, mRpS16,
cg, Ten-m, CG18343, Eip63E, RpL41, NaCP60E, CG30089, bru3, crb, Ten-a, CG5715, 14-3-3zeta, scyl, esg, CG13465, Ip6k, Vsx2, Hsc70-4, CrebB, ush, l(2)05287, CG9257, wg, CG13711, caup,
Agpat4, VhaAC45, Galphaq, Gnptab, CG45086, Stat92E, htk, tutl, sprt, Mfe2, sim, Df31, hts, gpp, Dmtn, Hacd2, insc, Akt, hry, CG6621, mRpL1, CG9626, tup, mael, Wdr62,
Dpm3, tko, inc, Ttc7, CG14795, hng3, kibra, Atox1, Dyrk2, eIF4G2, CG33111, nkd, SteXh:CG42398, Akap200, Bicra, Toll-6, snRNP-U1-70K, sas, klar, hyx, kra, SecS, CG13784, Rm62, Pep,
CG10479, mtSSB, Ac78C, jvl, Cks30A, CG6465, CalpA, eff, CG18269, CG14014, Usp10, Csp, CG11523, ey, danr, CG43072, vg, ato, wun2, wun, cad, LRP1, CG14757, arr, RpS15,
CG11030, Taf1, exex, Gclm, CG17625, RpLP0-like, Hsp70Ba, CheA29a, Dis3, Rrp5, CycA, noc, CG9801, pnr, Asator, nito, Septin5, Cdep, Trl, caps, tou, NAT1, CG14937, shg, cpa,
CG15625, rgr, odd, RpL17, Lnpk, Cyfip, Fuca, Fkbp39, CG11714, CG33170, CG33169, RapGAP1, CG43658, CG42340, CG3918, CycT, Tsp96F, SppL, CycB, pros, Eip75B, Rab23, Letm1, jigr1, Ptpmeg2,
MESR3, CG13917, jar, SNF4Agamma, SKIP, fal, Art2, CG42238, Mhcl, CG13921, gcm, Ir68a, Pcif1, edl, retn, sna, CG31637, robo1, Pglym78, CG11882, CG11964, msi, tara, eRF3, lab,
Snoo, CG7231, Dtg, MFS16, aus, TfIIA-S, Pli, Hph, kat-60L1, cic, lilli, melt, goe, fz2, RpS11, cv-c, Dab, mfas, SPoCk, bark, oaf, Kdm5, Tsp26A, Slh, nmo,
atl, Pop4, CG12236, CG43736, RasGAP1, tey, fj, Sirup, PCNA, CG7227, CG3638, CG13096, SC35, Indy, Chsy, CG30289, Antp, dod, mys, fs(1)h, CG6695, CG31125, GstD11, CG4927, CG10035,
Syx1A, CG13793, dan, CG43759, Ppa, Ric, Asph, Fib, CG3085, klg, Nhe2, fwd, eIF2gamma, Su(var)3-9, Set, CG46307, CG34033, CG1648, CG16815, Gmap, CG32037, so, wech, Tm1, mfrn,
hth, Six4, RyR, Gp93, CG34345, CG14561, bbg, Tctp, SdhC, P5cr-2, CG5823, RhoU, Rab2, Naxe, Mob4, mam, Fas1, PheRS-m, Mau2, nej, Ccdc114, knrl, CG2201, x16, smal,
nero, CG1910, inv, corn, fus, vvl, 18w, velo, CG13970, Pino, Ilp4, CG10365, mRpS17, Pi3K68D, Nop60B, Snx27, Cad74A, CG33725, CG10663, Lasp, CG43954, pdm2, CG4702, CG6424, CG46315,
Best1, Rtf1, CG13454, mib1, Gp150, Rpn10, CG1142, gdl-ORF39, gdl, Z600, egr, ball, His2Av, CG6592, Sgt1, roq, csw, Muc30E, Syx18, corto, CG8306, Pdk1, Dll, Sbds, Set2,
Ptx1, Cul5, CG1998, spg, Apc, CG1640, ems, CG7120, trbl, tll, Nhe3, apt, CG12617, Toll-7, hoip, Pka-C1, eEF1alpha1, CG10600, Sema5c, plu, ocm, mld, CG2865, CG7884, stwl,
Tim17b1, CG15696, Tsen34, Mgat4a, Np, CG2100, CG1236, Ndf, Rac2, tkv, hang, AnxB11, Rad60, EloA, Spt7, CG15814, spen, Trf2, Teh1, CG33635, CG43102, Brd, c12.2, c12.1, Gug,
CG6983, CG4440, RpLP2, px, udd, Cul4, tna, GlcAT-S, Eaf, mid, CG2218, CG15533, tei, Sirt1, DnaJ-H, l(2)34Fd, Rab14, nop5, geko, CG7841, sog, Gyc76C, CG42637, stl, SREBP,
mRpL47, Kdm3, CG8176, rau, klu, gt, Zasp52, CG31522, RpS21, mRpL4, ck, RpL14, Rcc1, Nelf-E, Sp1, PGAP5, CG17544, sad, Ythdc1, CG12010, vas, solo, TfIIS, imd, Dp1,
CG31342, SP1173, Fili, ap, Su(z)2, KP78b, KP78a, CG1354, pes, NFAT, CG31798, Arp2, zen, ftz, comm, rib, Acer, CG9775, CG33144, Sox102F, EcR, skl, l(3)neo38, Diedel, CG2310,
Ero1L, CG9281, CG15601, CG12420, mei-P26, Zpr1, CG8861, CG44532, His3.3A, CG14036, kek5, jbug, His4:CG33909, His4:CG33905, His4:CG33903, His4:CG33901, His4:CG33889, His4:CG33887, His4:CG33885, His4:CG33883, His4:CG31611, His3:CG33866, His3:CG33863, His3:CG33860, His3:CG33857,
His3:CG33854, His3:CG33851, His3:CG33848, His3:CG33845, His3:CG33842, His3:CG33839, His3:CG33836, His3:CG33833, His3:CG33830, His3:CG33827, His3:CG33824, His3:CG33821, His3:CG33818, His3:CG33815, His3:CG33812, His3:CG33809, His3:CG33806, His3:CG33803, His3:CG31613, vig, Roc2, Kr, Buffy, raskol, chif,
fs(1)N, DAAM, CG42336, His2B:CG33904, His2B:CG33898, His2B:CG33896, His2B:CG33894, His2B:CG33892, His2B:CG33890, His2B:CG33868, CG34224, Jupiter, CG14710, RhoGAP93B, milt, Rgl, Fam92, dac, Itgbn, CG10565, Kank, CG2059, CG1677, aos, Socs16D,
Mvd, stg, Su(var)2-HP2, Sec61beta, RpS29, baz, CG5888, CG31038, CG10581, RpS4, mEFTs, Dhc36C, Tgi, Abp1, scramb1, run, D19B, CG43293, Tasp1, Fsn, Dp, lawc, fy, flz, emb,
TfAP-2, arm, grsm, Spc25, ZnT63C, CG14968, CG12863, cuff, bigmax, Pdrg1, Pal1, Hmu, CG13185, Map205, CG12163, Adf1, slp1, Caf1-180, lectin-28C, Golgin97, CG3919, mts, beat-Ia, CG8173, QIL1,
CG9902, CG2991, CG11362, mbc, Nup98-96, Muc26B, NHP2, Inx2, brwl, Rack1, capt, Tango14, Inx3, sra, opa, Smurf, CG30105, Bin1, CG31021, CG2246, ph-d, RhoGAP19D, CG1812
